cAMP binding
Homo sapiens, Harmonizome dataset GO Molecular Function Annotations 2025

Interacting selectively and non-covalently with cAMP, the nucleotide cyclic AMP (adenosine 3',5'-cyclophosphate). (Gene Ontology, GO_0030552)

Link: http://amigo.geneontology.org/amigo/term/GO:0030552
Set type: molecular function
Association: gene-molecular function associations from curated gene annotations
Measurement: association by literature curation

Genes (19):
CNBD2, CNGA1, CNGB1, HCN1, PDE10A, PDE2A, PDE4A, PDE4B, PDE4D, POPDC1, POPDC2, POPDC3, PRKAR1A, PRKAR1B, PRKAR2A, PRKAR2B, RAPGEF2, RAPGEF3, RAPGEF4
